Organism: Schizosaccharomyces pombe
Source: Gene Ontology annotations
Aspect: biological process
Evidence codes: EXP inferred from experiment; IBA biological aspect of ancestor; IEA electronic annotation; ISO sequence orthology

Genes annotated directly (5):
- rbk1 (ribokinase): involved in, ISO
- rpe1 (ribulose phosphate 3-epimerase): involved in, EXP PMID:9872416; IBA
- tal1 (transaldolase): involved in, EXP PMID:9872416; IBA
- tkt1 (transketolase): involved in, EXP PMID:9872416
- rki1 (ribose 5-phosphate isomerase): involved in, EXP PMID:9872416; IEA; IBA

GO term: pentose-phosphate shunt, non-oxidative branch
The branch of the pentose-phosphate shunt which does not involve oxidation reactions. It comprises a series of sugar phosphate interconversions, starting with ribulose 5-P and producing fructose 6-P and glyceraldehyde 3-P.
Identifier: GO:0009052
Synonyms: pentose phosphate pathway, non-oxidative branch; pentose phosphate shunt, non-oxidative branch; pentose-phosphate pathway, non-oxidative branch
Parent terms: is a generation of precursor metabolites and energy; is a glyceraldehyde-3-phosphate metabolic process; part of pentose-phosphate shunt
